Gene list: peroxisomal matrix
Species: Homo sapiens
Database: Harmonizome dataset GO Cellular Component Annotations 2023
Description: The volume contained within the membranes of a peroxisome; in many cells the matrix contains a crystalloid core largely composed of urate oxidase. (Gene Ontology, GO_0005782)
Link: http://amigo.geneontology.org/amigo/term/GO:0005782
Set type: cellular component
Association: gene-cellular component associations from curated gene annotations
Measurement: association by literature curation

Genes (50):
ABCD3, ACAA1, ACOT2, ACOT4, ACOT6, ACOT8, ACOX1, ACOX2, ACOX3, ACOXL, AGPS, AGXT, AMACR, AOC1, ATM, BAAT, CAT, CRAT, CROT, CRYM, DDO, DHRS4, ECH1, ECI2, EHHADH,
EPHX2, FABP1, GNPAT, GRHPR, GSTK1, HACL1, HAO1, HAO2, HMGCL, HSD17B4, IDE, IDH1, LONP2, MLYCD, NOS2, NUDT12, NUDT19, NUDT7, PAOX, PEX5, PEX7, PHYH, PIPOX, SCP2, TYSND1
